# glutamate binding

Organism: Danio rerio
Source: Gene Ontology annotations
Aspect: molecular function
Evidence codes: IDA direct assay

Binding to glutamate, the anion of 2-aminopentanedioic acid.

Genes annotated directly (1):
- gprc6a (G protein-coupled receptor, class C, group 6, member A): enables, IDA PMID:15537883

Identifier: GO:0016595
Synonyms: glutamic acid binding
Parent terms: is a amino acid binding; is a carboxylic acid binding
